Organism: Mus musculus
Source: Alliance of Genome Resources disease annotations
Evidence codes: IEA electronic annotation

Associated genes (1):
- Nek10 (NIMA (never in mitosis gene a)- related kinase 10): implicated via orthology, IEA based on NEK10 (Hsa)

Disease: primary ciliary dyskinesia 44
A primary ciliary dyskinesia characterized by recurrent sinopulmonary infections, defective mucociliary clearance, short respiratory epithelial cell motile cilia with decreased motility, and absence of situs inversus that has material basis in homozygous or compound heterozygous mutation in the NEK10 gene on chromosome 3p24.1.
Identifier: DOID:0111851
Synonyms: CILD44; primary ciliary dyskinesia 44 without situs inversus
Parent terms: is a autosomal recessive disease; is a primary ciliary dyskinesia
